Gene list: Currarino syndrome ORPHA:1552
Species: Homo sapiens
Database: Enrichr library Orphanet Augmented 2021
Set type: genes associated with a disease
Resource: http://www.orphadata.org/

Genes (101):
- ARHGEF16 (Rho guanine nucleotide exchange factor 16)
- AURKA (aurora kinase A)
- AURKB (aurora kinase B)
- BAIAP2L1 (BAR/IMD domain containing adaptor protein 2 like 1)
- BIRC5 (baculoviral IAP repeat containing 5)
- CAMSAP3 (calmodulin regulated spectrin associated protein family member 3)
- CBX2 (chromobox 2)
- CCNB1 (cyclin B1)
- CCNB2 (cyclin B2)
- CCNO (cyclin O)
- CCT3 (chaperonin containing TCP1 subunit 3)
- CDC20 (cell division cycle 20)
- CDC25A (cell division cycle 25A)
- CDC25C (cell division cycle 25C)
- CDC45 (cell division cycle 45)
- CDC6 (cell division cycle 6)
- CDCA3 (cell division cycle associated 3)
- CDCA5 (cell division cycle associated 5)
- CDCA8 (cell division cycle associated 8)
- CDK1 (cyclin dependent kinase 1)
- CDT1 (chromatin licensing and DNA replication factor 1)
- CENPA (centromere protein A)
- CEP55 (centrosomal protein 55)
- CHRNA5 (cholinergic receptor nicotinic alpha 5 subunit)
- CKMT1B (creatine kinase, mitochondrial 1B)
- DEPDC1 (DEP domain containing 1)
- DSG2 (desmoglein 2)
- DUSP9 (dual specificity phosphatase 9)
- DUXAP8 (double homeobox A pseudogene 8)
- DYNC2I2 (dynein 2 intermediate chain 2)
- ECT2 (epithelial cell transforming 2)
- EPCAM (epithelial cell adhesion molecule)
- ESPL1 (extra spindle pole bodies like 1, separase)
- EXO1 (exonuclease 1)
- FGFR4 (fibroblast growth factor receptor 4)
- FOXA1 (forkhead box A1)
- FOXM1 (forkhead box M1)
- GINS1 (GINS complex subunit 1)
- GINS2 (GINS complex subunit 2)
- HOXB9 (homeobox B9)
- HOXC13 (homeobox C13)
- HSPD1 (heat shock protein family D (Hsp60) member 1)
- IQGAP3 (IQ motif containing GTPase activating protein 3)
- JPT2 (Jupiter microtubule associated homolog 2)
- KAZALD1 (Kazal type serine peptidase inhibitor domain 1)
- KIF18B (kinesin family member 18B)
- KIF20A (kinesin family member 20A)
- KIF2C (kinesin family member 2C)
- KIF4A (kinesin family member 4A)
- KIFC1 (kinesin family member C1)
- KREMEN2 (kringle containing transmembrane protein 2)
- KRT18 (keratin 18)
- KRT8 (keratin 8)
- MANEAL (mannosidase endo-alpha like)
- MCIDAS (multiciliate differentiation and DNA synthesis associated cell cycle protein)
- MCM2 (minichromosome maintenance complex component 2)
- MCM4 (minichromosome maintenance complex component 4)
- MCM7 (minichromosome maintenance complex component 7)
- MISP (mitotic spindle positioning)
- MNX1 (motor neuron and pancreas homeobox 1)
- MYBL2 (MYB proto-oncogene like 2)
- NBEAP3 (neurobeachin pseudogene 3)
- NEK2 (NIMA related kinase 2)
- ONECUT2 (one cut homeobox 2)
- PAICS (phosphoribosylaminoimidazole carboxylase and phosphoribosylaminoimidazolesuccinocarboxamide synthase)
- PAK4 (p21 (RAC1) activated kinase 4)
- PAX9 (paired box 9)
- PBK (PDZ binding kinase)
- PDX1 (pancreatic and duodenal homeobox 1)
- PGAM5 (PGAM family member 5, mitochondrial serine/threonine protein phosphatase)
- PITX1 (paired like homeodomain 1)
- PKMYT1 (protein kinase, membrane associated tyrosine/threonine 1)
- PKP3 (plakophilin 3)
- PLK1 (polo like kinase 1)
- PLS1 (plastin 1)
- PRC1 (protein regulator of cytokinesis 1)
- PRSS16 (serine protease 16)
- PYCR1 (pyrroline-5-carboxylate reductase 1)
- RAD54L (RAD54 like)
- RECQL4 (RecQ like helicase 4)
- RHOV (ras homolog family member V)
- RHPN2 (rhophilin Rho GTPase binding protein 2)
- RRM2 (ribonucleotide reductase regulatory subunit M2)
- SAPCD2 (suppressor APC domain containing 2)
- SLC25A10 (solute carrier family 25 member 10)
- TEDC2 (tubulin epsilon and delta complex 2)
- TEX19 (testis expressed 19)
- TICRR (TOPBP1 interacting checkpoint and replication regulator)
- TIMELESS (timeless circadian regulator)
- TLCD1 (TLC domain containing 1)
- TMEM106C (transmembrane protein 106C)
- TMEM97 (transmembrane protein 97)
- TONSL (tonsoku like, DNA repair protein)
- TPX2 (TPX2 microtubule nucleation factor)
- TRAP1 (TNF receptor associated protein 1)
- TRIP13 (thyroid hormone receptor interactor 13)
- TROAP (trophinin associated protein)
- UBE2T (ubiquitin conjugating enzyme E2 T)
- UCK2 (uridine-cytidine kinase 2)
- ZNF887P (zinc finger protein 887, pseudogene)
- ZWINT (ZW10 interacting kinetochore protein)
